Organism: Mus musculus
Source: Gene Ontology annotations
Aspect: biological process
Evidence codes: IGI genetic interaction; IMP mutant phenotype

Genes annotated directly (2):
- Cobl (cordon-bleu WH2 repeat): involved in, IMP PMID:17956734
- App (amyloid beta precursor protein): acts upstream of or within, IGI with Aplp2 (occurs in motor neuron; occurs in sternomastoid) PMID:15689559

GO term: collateral sprouting in absence of injury
The process in which outgrowths develop from the axons of intact undamaged neurons.
Identifier: GO:0048669
Parent terms: is a collateral sprouting
